Organism: Aspergillus nidulans FGSC A4
Source: Gene Ontology annotations
Aspect: molecular function
Evidence codes: IEA electronic annotation

Genes annotated directly (1):
- ANIA_10191 (chromatin segregase YTA7): enables, IEA

Further genes annotated to more specific terms (2):
ANIA_03834, swr1

GO term: ATP-dependent histone chaperone activity
Binding to and carrying a histone or a histone complex to unload or deposit it as a nucleosome, driven by ATP hydrolysis.
Identifier: GO:0140674
Parent terms: is a catalytic activity, acting on a protein; is a ATP-dependent chromatin remodeler activity; is a histone chaperone activity
Child terms with annotated genes: ATP-dependent H2AZ histone chaperone activity (2)
